Organism: Homo sapiens
Source: Enrichr
Each entry lists genes associated with a disease.

Ulnar deviation of the hand or of fingers of the hand: MYH3, TNNT3, TPM2, TNNI2, PIEZO2
Ulnar-mammary syndrome: TBX1, CDKN2A, MIR17HG, HLA-DQB1, TBX3
Unconscious State: CPT1A, COG6, TRH, PTEN, CCK
Uncoordinated limb movement: PDGFRB, DAB1, KCNC3, SLC20A2, PDGFB, GBA2
Underdevelopment of facial bones: LMNA, CEP120, DYM, ZMPSTE24, FIG4
Undetectable light- and dark-adapted electroretinogram: CERKL, RPGRIP1, RP1, IMPDH1, CLRN1, AIPL1, NR2E3, RP9
Undifferentiated Neuroblastoma: CASP8, B3GAT1, FXN, B2M, TP53, CD99, CDC42, PHOX2B
Undifferentiated spindle cell sarcoma: CCNB3, KMT2B, GPS2, KMT2D, BCOR
Undifferentiated spondyloarthropathy: IFNA13, IL10, HSPA1L, IFNA1, HLA-DRB1, RBM45
Unilateral Breast Carcinoma: ERBB2, ATM, BRCA1, BRCA2, PALB2, TP53
Unilateral Breast Neoplasms: ERBB2, ATM, BRCA1, BRCA2, PALB2, TP53
Unilateral Hypotonia: LETM1, MECP2, RRM2B, CHST14, KANSL1, ABAT
Unilateral cleft lip: TAPT1, SUMO1, HYLS1, MSX1, KIF7
Unilateral primary pulmonary dysgenesis: DGCR2, TBX1, DGCR8, DGCR6, ESS2
Uniparental disomy, paternal, chromosome 14: RTL1, UROD, MEG3, DIO3, WDR20, DLK1, TFPI
Upper airway obstruction: KCNJ6, POR, COL11A1, SOX9, GNE, FGFR3, FGFR2
Upper eyelid coloboma: GRIP1, FRAS1, FREM1, ALX1, FREM2
Upper limb spasticity: GJC2, RARS2, SPART, ALS2, ERLIN2, GBA2
Upper motor neuron signs: SETX, HSPB8, HSPB1, SOD1, OPTN
Urea Cycle Disorders, Inborn: SLC25A2, ASS1, PPARA, ARG1, CPS1, ASL, OTC, SLC25A15
Ureterocele: EPHA7, ITGB4, PEX6, ITGA6, PLEC, EPHA4, TP63
Urethral Obstruction: TGFB1, GJA1, GJB2, LRIG2, MAPK1, NOS1, HPSE2
Urethral atresia: ZIC3, FOXF1, FANCB, WNT3, TP63
Urethrovaginal fistula: DYNC2H1, DYNC2I1, IFT80, UBR1, WDR35, DYNC2I2
Urinary Retention: GABRA3, EDN1, HMBS, PRNP, ALDH18A1, CACNA1S, KCNJ18
Urine color abnormal: ABCC2, SLC6A19, HMBS, UROS, DMD, VPS13A, PPOX, GATA1
Usher syndrome type 2: NR4A3, ADGRV1, WHRN, MYO7A, USH2A, PDZD7
Usher syndrome, type 1B: HPS1, MYO7A, AP3B1, USH1G, USH1C
Uterine Anomalies: HOXA10, NR5A1, SRY, SOX9, HNF1B, MKS1, TBX3
Uterine Diseases: AKR1C2, PGR, ESR1, CGA, CYP19A1, TLR4, TLR3
Uterine carcinoma: IL11, TSG101, CAV1, LAMC1, PTEN, EPHA2, TP53
Uterus absent (finding): AR, CYP11A1, WNT7A, ARID1B, WNT4
Uveitis, Intermediate: IL17A, IL10, IL6, IL2RA, TGFBR3
VACTERL Association: FANCL, SHH, ZIC3, TRAP1, HOXD13
VITAMIN B12 MEASUREMENT: CUBN, PRELID2, TCN1, MMUT, MS4A3, CLYBL, FUT2, RASIP1
VITAMIN K-DEPENDENT CLOTTING FACTORS, COMBINED DEFICIENCY OF, 1: LMAN1, F8, MCFD2, VKORC1, F11, GGCX, PRH2
Vacuolated lymphocytes: FUCA1, CLN3, GLB1, NEU1, AGA, MAN2B1, LIPA, SLC17A5
Vagina Carcinoma: RNH1, ANXA2, PRDX2, TPM1, TP53
Vaginal Diseases: CXCL8, ACKR1, PSAP, SCLT1, DEFB4B, DEFB4A, ELK4, PTPRH
Vaginal intraepithelial neoplasia: STS, PYCARD, LINC01191, MKI67, MIB1, PDXP

Collection: DisGeNET
